Organism: Danio rerio
Source: Alliance of Genome Resources disease annotations
Evidence codes: IEA electronic annotation

Associated genes (2):
- dlx4b (distal-less homeobox 4b): implicated via orthology, IEA based on DLX4 (Hsa)
- dlx4a (distal-less homeobox 4a): implicated via orthology, IEA based on DLX4 (Hsa)

Disease: orofacial cleft 15
An orofacial cleft that has material basis in mutation in the DLX4 gene on chromosome 17q21.
Identifier: DOID:0080408
Synonyms: DLX4-RELATED CONDITION; OFC15
Parent terms: is a orofacial cleft
